Inappropriate absence of fever
Homo sapiens, Human Phenotype Ontology gene annotations

Failure to develop fever in the presence of an infection that normally would be expected to elicit a febrile response.

Identifier: HP:0033104
Parent terms: is a Abnormality of temperature regulation

Genes with this phenotype in their diseases (1):
- IL6R (interleukin 6 receptor): hyper-IgE recurrent infection syndrome 5, autosomal recessive (OMIM:618944)
